Organism: Homo sapiens
Source: ChEA3 tissue library, breast
Content: genes co-expressed with the factor in samples of this tissue

Co-expressed genes (300):
DNAJC18 SH2D6 RSPH10B HECA MYO5BP3 OR7E130P RPL3P1 RP11-597A11.3 PPP1R26P5 FCF1P9 KCNA4 LAT RP11-63N3.2 PRDM16 SNRPGP16 TEDDM2P FSHR LYZL6 GNAI2P2 MYO5BP1 PPP1R26P3 AC062016.1 ABCC12 KCTD16 CIBAR1P2
EQTN NPAP1P4 MYO5BP2 SDAD1P2 MPPED2 TAS2R41 MTND1P31 RP11-144M17.1 AC005033.6 RP11-457D20.2 OR52L1 MTND5P3 SNX18P5 RP11-861L17.2 AC084290.2 PKP4P1 RP11-466G12.2 OR10X1 RP5-930J4.5 AC073465.2 RP11-188P8.3 PEBP1P3 MTND2P25 CTD-3073N11.7 RP11-707E21.1
RP11-167N24.3 RP11-129H15.1 IGKV3-34 RP11-575C1.1 RP11-343C2.10 AC000362.1 IGKV3D-34 SUB1P4 SLC35G6 RP11-201K10.3 NODAL RP11-762J3.1 RP11-275A14.1 MAGEA13P OR1D4 SLC7A15P TSSK4 RP11-109L13.1 CORO7 RP4-736I12.1 AC005281.1 RPL36AP13 IGHV3OR16-12 RP11-311P8.2 GARIN3
NME9 RPL26P35 DNTT ZPBP LRRC49 SSU72P1 RPL18P13 HIC2 AK6P2 RP11-448N11.3 RP1-209B5.2 C3orf85 TRBV7-1 CASS4 NBPF22P RPL6P8 EIF3IP1 NACAP6 RP11-642D6.1 OR4A9P RP11-337C18.4 OR51B8P OR7A11P JMJD6 RP11-775B15.3
RIMKLA IFFO1 TACR2 CCDC122 CTNNA2 PPP1R26P1 RPL17P40 RP11-107C16.2 ASS1P2 IMPDH1P10 PARD6A RPL7P3 SPATA19 GLYCAM1 OR5P2 RP3-492P14.2 RSPH10B2 NANOGP8 PRF1 PCSK7 CYP20A1 OR11H13P S100Z RP11-444E17.6 CLNK
LRRN4 NDE1P2 FAM231A KCNH4 RP11-294C11.8 CTA-150C2.20 OR5BK1P ZNF563 LRP2BP RP11-44D5.1 AC006366.3 SLC9A3P1 CYP2B6 SMIM31 MIR9-1HG AC139103.1 TCF23 MAP1LC3B PNLDC1 RP11-548N1.1 ZNF674 SPATA6L RP11-452K20.1 FAM153B RP11-307A17.2
RP11-166J22.1 SLC25A31 TAF1L NMNAT1 RP11-51C14.1 TMPRSS5 RP11-122L4.2 CH17-128G5.1 IDO2 FCAR RP11-44F14.1 TYW5 ADAM30 C2orf81 RP11-1267H10.2 IFT52 ZNF619 ZNF804B MDS2 ST8SIA5 TDGP1 RPL30P1 TEX9 OR5M9 UQCRHL
TPK1 RP11-436J20.1 CA5A AC006026.1 OR6M3P AC068491.3 OR6U2P RP11-434H6.2 MRPL42P6 LDHAL6CP ABRAXAS1 MTCO1P25 UBAP1 RP11-58E21.1 AC016712.1 C2orf92 KYAT1 PIGB ZNF321P KCNE1 IGSF6 SCN3B NPFFR1 TSPAN10 GHRL
ZNF284 ZNF383 TMPRSS11B CYP4F10P AC000367.1 MSANTD1 LGALS13 ZNF665 HSD17B3 RP11-624J6.2 PATE4 EYS TMEM236 ATP1A4 NLRP12 SVOPL HELB LCA5L HAMP IRAK1BP1 AP006285.1 AP006285.2 RP11-317B17.3 RP11-325P15.2 INSL6
PABPC1P11 RP11-169L17.3 NOS1 BP-21201H5.1 RP5-859M6.1 NONO LRGUK MAGEB10 CASP16P SNX29P2 NANOG RP11-111M22.2 PAX7 HAS1 RAD9B HYKK FGF22 KRT18P26 CCDC27 SEC14L6 ZNF483 ST18 FAAP24 SLC15A2 AC010967.1
KIR3DX1 DDX25 OR13C9 TUNAR GTF2IP7 DDX50P1 RP11-15G8.1 FAM221A PSMC1P10 CCL16 ZSCAN25 LRRC2 HMGB1P8 RNF125 MAML3 FBP2P1 DRAXIN AP4S1 AGBL4 FAM209B NAT16 DEDD SLC14A2 DRC11L OTOA
CRYBB2P1 TAF8 PSPN ZNF396 CYB5R5 ZNF549 RILPL2 SLC26A11 CTD-2192J16.17 FCGR2B GALR1 AC005943.2 RP11-586D19.1 GSTZ1 HSPE1P10 DRC8 MRPS17P1 FGF13 ZNF766 SNX18P12 CCDC148 MTO1 ERN2 ZNF716 POU5F1

Transcription factor: ZNF487 (zinc finger protein 487)
